delamination
Macaca mulatta, Gene Ontology annotations

The process of negative regulation of cell adhesion that results in a cell or sheet of cells splitting off from an existing epithelial sheet.

Identifier: GO:0060232
Parent terms: is a negative regulation of cell-cell adhesion
Child terms with annotated genes: corneocyte desquamation (2); neuroblast delamination (1); blood vessel endothelial cell delamination (1); endothelial to hematopoietic transition (1)
Aspect: biological process
Evidence codes: IEA electronic annotation

Genes annotated directly (1):
- AKNA (AT-hook transcription factor): involved in, IEA

Further genes annotated to more specific terms (4):
- TRPV4 (transient receptor potential cation channel subfamily V member 4)
- ABCA12 (ATP binding cassette subfamily A member 12)
- SPI1 (Spi-1 proto-oncogene)
- CDSN (corneodesmosin)
